Organism: Homo sapiens
Source: Harmonizome
Gene signatures reported in the literature that were derived from analysis of transcriptomic or proteomic data

## 16938647-Table2c
Genes: AMFR, BCL7B, HLA-DQA1, NNT

## 15073102-Table1b
Genes: FGF18, GSTM3, MCM6, NDC80

## 12086872-Table12f
Genes: CD3D

## 16501597-Table1a
Genes: HOXA9, TERT, TXNIP

## 11861364-Table2b
Genes: KRT15

## 19659786-Table3
Genes: MIR129-1, MIR137

## 15284076-Table5
Genes: LPL, TGFBR3

## 12086872-Table12b
Genes: PBX1

## 15613424-Table2a
Genes: FGFR1, FGFR4, KCNQ1OT1, MST1R

## 19261849-TableS4b
Genes: CHD5, FBXW7

## 12970448-Table1b
Genes: CDK11A, COPE, FIBP, FLOT1, IGF2R

## 11156382-Table3
Genes: PTN, SPARC

## 19659786-Table4
Genes: MIR129-1

## 15149732-table2
Genes: CDK6, MAGEA10, NELL2, PHLDA1, PLCB4, PTPRK

## 18565887-TableA14
Genes: HOXA10, HOXA5, PROM1, SKAP2

## 15149732-table3
Genes: PCSK1, PCSK2, PCSK5, TAGLN

## 15307139-Table5b
Genes: ANPEP, MALL, UGT2B15, UGT2B7

## 15150126-Table1
Genes: DDB2, ITPKB, LGALS1, NME2, NMT2, PSPC1

## 14508521-Table2
Genes: BARD1, CDKN2C, CENPF, PRC1

## 15954879-Table4
Genes: BCL3, ITGAL, VCAM1

## 12586635-Figure1aa
Genes: HLA-DQA1, JCHAIN, MTMR6, NR4A1, RPS4Y1

## 15307139-Table3b
Genes: DCK, PDGFB

## 15744745-Table1b
Genes: DNAJC6, LRRC19, PF4V1

## 20622163-Figure2B
Genes: CDH1, CKAP4, EVL, FBLN2, GP2, PDLIM4

## 17881637-Table5
Genes: C3AR1, DVL2, IFIT3, TNFRSF10B, TP53

## 11165872-Table1
Genes: CD9, CTNNA1, DDIT3, JUP, MET

## 20963824-Table5
Genes: CLRN1, ESPN, EYA1, EYA4, GATA3, MYO7A

## 17150101-TableS1d
Genes: ADSS1, CLU, E2F3, ZSCAN30

## 17673513-TableS2b
Genes: CSRP1, EMB, GLB1L3, PLAAT3, RARRES1, SH3BGR

## 16291580-Table2b
Genes: CD40LG, CXCL14, FASLG, IFNG, IL4R, TNFSF13


Collection: GeneSigDB Published Gene Signatures
